Organism: Rattus norvegicus
Source: Gene Ontology annotations
Aspect: biological process
Evidence codes: IEA electronic annotation

Genes annotated directly: involved in, IEA (7):
Lmod1, Lmod2, Lmod3, Tmod1, Tmod2, Tmod3, Tmod4

GO term: pointed-end actin filament capping
The binding of a protein or protein complex to the pointed (or minus) end of an actin filament, thus preventing the addition, exchange or removal of further actin subunits.
Identifier: GO:0051694
Synonyms: minus-end actin filament capping activity; minus-end F-actin capping activity; pointed-end actin capping activity; pointed-end F-actin capping activity
Parent terms: is a actin filament capping
